# ZNF14 (zinc finger protein 14)

Organism: Homo sapiens
Source: ChEA3 tissue library, upper GI
Content: genes co-expressed with the factor in samples of this tissue

Co-expressed genes (300):
RPS7P5, DDX43P2, PTCHD3P2, RP11-512G4.1, UQCRFS1P2, PCMTD1P7, RPSAP66, PSG11, RP11-131J4.12, OR52A1, SP9, FOXB1, RP11-296E7.1, RP11-730B22.1, AC017081.2, KRT18P61, RP11-498M14.1, RAD51AP1P1, AP000436.4, HNRNPCP8, XAGE5, HSPE1P10, C16orf82, STX19, STYX,
RP11-710M11.1, ETNPPL, E2F6, CEACAM8, RPS4XP8, RIPPLY2, NDNF, TMPRSS11F, RP11-564D11.3, GAPDHP66, NOAZFP, HOGA1, RP1-40G4P.1, COMMD9, FAM180B, TSHR, TSNAX-DISC1, ZNF419, ZFP28, RP11-240E2.2, RSPH14, PIGU, SMCO3, CACNG3, APOO,
COQ8B, TRUB2, TPCN2, RP11-321N4.5, SUPT4H1, PIWIL2, VAX1, CYP7A1, AC079248.1, CEACAM22P, DYNLT4, PCDHA9, TMEM239, ASPA, SNU13, RP11-424C20.2, SLC6A12, RP11-167N24.3, ADAD1, RP11-548K12.6, RPL12P15, USP3, MTND5P29, MTCYBP19, RP11-74C1.2,
RP11-318K12.1, ZNF197, CCDC160, NIT1, SPPL3, RCN3, GLRA1, RPL34P17, ANKS1A, RPL17P33, RP5-1174J21.2, CROCCP5, GCNT1P1, RMDN1, VN1R85P, PTP4A2P2, PHYKPL, AP000797.1, CTBS, EIF4A2P2, SLC16A14, RP11-473O4.1, RPL10AP2, RP11-235E17.5, UBA52P5,
RP11-38C17.1, PIGW, CTD-2224J9.4, CCM2, TRIM22, MAGEE1, FAM9A, UBBP5, DCAF4L1, DDX10, UBA52P6, KIF17, RPL12P39, NPM1P5, KLHL24, RPL12P26, CYP11A1, RBMX2P1, DYRK2, RPL34P27, P2RY1, ELOA3BP, CDC20B, CHST6, ABRA,
RP3-417G15.1, RP11-106E7.1, GPHRA, ZNF283, DBF4B, RP11-729L2.2, MYH10, MIX23P3, ZNF711, FAM90A2P, CCDC33, NSA2, SHISA8, CFL1P5, HDAC1P1, FRG1JP, GEMIN6, AC067945.3, PHYHD1, LIAT1, RAD51D, RPS4XP20, PAEP, HSFX2, KRTAP4-16,
RSL24D1P8, DYNLT5, SLC71A3P, AC254944.1, RP11-268I9.1, EPS15P1, RPL21P126, HAMP, RP11-18B3.2, AP000797.2, SLC30A4, FANCL, ZACN, PIP4P2, ROR2, AC002310.17, NIFK, M6PR, ATG4B, PTGDS, THBS4, C19orf84, RPRD1A, ZNF764, CAV3,
ABRAXAS1, SRSF3, LRP6, LCE2B, L3MBTL1, RPL12P17, DOCK8-AS1, OR7E154P, PCP4L1, CCNB2P1, SDR42E2, RECK, NBPF1, LRRK2, GDNF, ARHGAP1, RP11-196I18.3, GFI1B, SLC6A19, ZNF234, ZCCHC10, FANCA, HLA-L, RGS2, RP11-403P14.1,
PIGM, DHX57, RPL12P41, GPR155, SETP4, FABP2, C1QL1, GS1-309P15.4, RIT2, DCUN1D4, TRMT112, RPL23AP23, RP11-632K20.7, RP11-730A19.5, C8orf48, CICP27, MICA, GRIN3B, GSTM2, HS1BP3, EP400, ZNF548, LRRC58, RP11-561B11.1, OXER1,
GLI1, MYCT1, ALG10, OPN3, LRCH1, ZNF883, CCDC27, RP11-452J6.2, KANK4, AL353898.1, RFX3, RNF170, GPRASP1, NTAN1P2, MET, SLC7A14, ATP11C, HECTD2, NAIP, PIP4P1, SALL4P5, RP11-477E3.2, DAP3P2, AC254788.1, ARFIP1,
AC079781.8, SDHDP1, RP5-859M6.1, RPL18AP14, GPR26, RP11-113C12.8, FAM9B, RP11-1166P10.6, RBBP6, AC016691.2, RPL36AP26, PPP1R9A, ZNF487, SIPA1L2, MMP23A, TBCAP1, IDNK, LAMA1, C6orf141, CBX3P5, ZNG1B, RP11-333E13.4, RP11-1042B17.1, TUBB8, BID,
TUSC3, CTC-484M2.1, SMYD5, ZNF391, RPL29P28, AL135791.1, C2CD2L, UBA3, RP11-213G2.1, APOC4-APOC2, NANOGNB, RPL9P8, SURF6, SLC22A31, PTMA, TM4SF19-DYNLT2B, RGPD2, AC008155.2, AUTS2, KCTD13, TBC1D3P2, CCDC30, ZNF385B, ABCC6P1, F2RL3
